Organism: Schizosaccharomyces pombe
Source: PomBase single-locus phenotype annotations

Genes whose perturbation gives this phenotype (29):
- eme1 (Holliday junction resolvase subunit Eme1): eme1delta (deletion, microscopy) PMID:23697806
- cbf12 (DNA-binding transcription factor, CBF1/Su(H)/LAG-1 family Cbf12): cbf12+ (wild_type, Overexpression, Flow cytometry data) PMID:19101542
- cdc13 (G2/M B-type cyclin Cdc13): cdc13-9 (unknown, Not assayed or wild type, cell growth assay) PMID:8087848; cdc13-117 (amino_acid_mutation, Not assayed or wild type, cell growth assay) PMID:8087848
- cdc2 (cyclin-dependent protein kinase Cdk1/Cdc2): cdc2-as (amino_acid_mutation, Not assayed or wild type, microscopy) PMID:18303049
- spt20 (SAGA complex subunit Spt20): spt20delta (deletion, Flow cytometry data) PMID:23173672
- atb2 (tubulin alpha 2): atb2delta (deletion, Flow cytometry data) PMID:23173672
- pdk1 (serine/threonine protein kinase Ppk21/Pdk1): pdk1delta (deletion, microscopy) PMID:15857958
- ptp4 (phosphatidate cytidylyltransferase Ptp4): ptp4delta (deletion, Flow cytometry data) PMID:36695178
- set3 (putative histone H3 lysine methyltransferase Set3): set3delta (deletion, Flow cytometry data) PMID:23173672
- pab1 (serine/threonine protein phosphatase PP2A regulatory subunit B-55 Pab1): pab1delta (deletion, Flow cytometry data) PMID:23173672
- pop1 (cullin 1 adaptor protein Pop1): pop1delta (deletion, cell growth assay) PMID:9472077
- aah3 (GPI-anchored glycosyl hydrolase family 13 protein): aah3delta (deletion, Flow cytometry data) PMID:23173672
- fin1 (NIMA-like serine/threonine protein kinase Fin1): fin1-ts1 (amino_acid_mutation, Not assayed or wild type, microscopy) PMID:12065422
- clp1 (Cdc14 family protein phosphatase Clp1): clp1delta (deletion, microscopy) PMID:11448769
- cut8 (nuclear proteasome tethering factor Cut8): cut8-563 (amino_acid_mutation, Not assayed or wild type, microscopy) PMID:8065367
- dbr1 (RNA lariat debranching enzyme Dbr1): dbr1delta (deletion, microscopy) PMID:23697806
- meu29 (protein meu29): meu29delta (deletion, Flow cytometry data) PMID:23173672
- ase1 (antiparallel microtubule cross-linking factor Ase1): ase1delta (deletion, Flow cytometry data) PMID:15647375; ase1delta (deletion, microscopy) PMID:15647375
- sgf73 (SAGA complex deubiquitinating submodule subunit Sgf73): sgf73delta (deletion, Flow cytometry data) PMID:23173672
- cul1 (cullin 1): cul1delta (deletion, Flow cytometry data) PMID:9990507
- cut7 (kinesin-5 family plus-end directed microtubule motor, bimC subfamily Cut7): cut7-22 (amino_acid_mutation, Not assayed or wild type, microscopy) PMID:33506191; cut7-T1011A (amino_acid_mutation, Not assayed or wild type, microscopy) PMID:9490630
- cbf11 (DNA-binding transcription factor, CBF1/Su(H)/LAG-1 family Cbf11): cbf11delta (deletion, microscopy) PMID:19101542; cbf11delta (deletion, Flow cytometry data) PMID:19101542
- vac7 (protein vac7): vac7delta (deletion, Flow cytometry data) PMID:23173672
- mlo3 (RNA-binding protein Mlo3): mlo3delta (deletion, Flow cytometry data) PMID:23173672
- ept1 (CDP-alcohol phosphatidyltransferase class-I family protein): ept1delta (deletion, Flow cytometry data) PMID:36695178
- tsr2 (rRNA processing protein Tsr2): tsr2delta (deletion, Flow cytometry data) PMID:23173672
- sec65 (RNA-binding signal recognition particle subunit Sec65): sec65delta (deletion, Flow cytometry data) PMID:23173672
- srw1 (substrate-specific mitotic G1 APC coactivator Srw1/Ste9): srw1-S62A,S214A,T98A,T177A (amino_acid_mutation, Not assayed or wild type, microscopy) PMID:10921878; ste9-10A (unknown, Not assayed or wild type, microscopy) PMID:10921876; ste9-13A (unknown, Not assayed or wild type, microscopy) PMID:10921876
- cnb1 (calcineurin regulatory subunit B): cnb1delta (deletion, Flow cytometry data) PMID:23173672

Phenotype: increased spontaneous diploidization
A cell phenotype observed in the vegetative growth phase of the life cycle in which heterothallic haploid cells spontaneously form cells with diploid DNA content at a higher frequency than normal.
Identifier: FYPO:0000252
Synonyms: high-frequency diploidization in heterothallic strains; increased spontaneous diploidisation; increased spontaneous diploidization during vegetative growth
Parent terms: is a abnormal vegetative cell phenotype
